# STK35 (serine/threonine kinase 35)

Organism: Homo sapiens
Source: KEA3, HIPPIE library
Content: binding partners from HIPPIE

Interacting proteins (16):
BMPR1B, C1orf174, CDC37, CDC37L1, CTDSPL2, ELAVL1, FKBP5, HSP90AA1, HSP90AB1, PDLIM1, PRR14L, SMAD4, STK35, TFCP2, TGFBR1, UBP1
